Organism: Rattus norvegicus
Source: Rat Genome Database disease ontology annotations
Evidence codes: ISO sequence orthology

Genes annotated directly (1):
- Neb (nebulin): ISO from OMIM; ISO from ClinVar PMID:10051637

Disease: arthrogryposis multiplex congenita-6
An arthrogryposis multiplex congenita characterized by congenital joint contractures, dysmorphic facial features, distal skeletal anomalies with clenched hands and clubfeet, and edema with fetal hydrops and that has material basis in homozygous or compound heterozygous mutation in the NEB gene on chromosome 2q23.
Identifier: DOID:0070336
Synonyms: AMC6
Parent terms: is a arthrogryposis multiplex congenita
